Compound: GW651576X
Species: Homo sapiens
Database: Probes & Drugs

Targets (19):
- ACAD8 (acyl-CoA dehydrogenase family member 8): inhibitor; biochemical pActivity 5.76
- AKT1 (AKT serine/threonine kinase 1): inhibitor; biochemical pActivity 5.67
- CDC42 (cell division cycle 42): inhibitor; biochemical pActivity 5.85
- CDK17 (cyclin dependent kinase 17): inhibitor; biochemical pActivity 5.64
- DYNC1LI1 (dynein cytoplasmic 1 light intermediate chain 1): inhibitor; biochemical pActivity 5.65
- EGFR (epidermal growth factor receptor): biochemical pActivity 7.1
- EPHB3 (EPH receptor B3): inhibitor; biochemical pActivity 5.68
- ERBB2 (erb-b2 receptor tyrosine kinase 2): biochemical pActivity 6.11
- ILK (integrin linked kinase): inhibitor; biochemical pActivity 6.0
- MAP2K1 (mitogen-activated protein kinase kinase 1): inhibitor; biochemical pActivity 5.66
- MAP2K2 (mitogen-activated protein kinase kinase 2): inhibitor; biochemical pActivity 5.87
- NNT (nicotinamide nucleotide transhydrogenase): inhibitor; biochemical pActivity 5.75
- NQO1 (NAD(P)H quinone dehydrogenase 1): inhibitor; biochemical pActivity 5.68
- PRKAG2 (protein kinase AMP-activated non-catalytic subunit gamma 2): inhibitor; biochemical pActivity 5.78
- PSMC3 (proteasome 26S subunit, ATPase 3): inhibitor; biochemical pActivity 5.71
- RAB6A (RAB6A, member RAS oncogene family): inhibitor; biochemical pActivity 5.94
- RIOK2 (RIO kinase 2): inhibitor; biochemical pActivity 5.82
- STK26 (serine/threonine kinase 26): inhibitor; biochemical pActivity 5.87
- TTK (TTK protein kinase): inhibitor; biochemical pActivity 5.63
